Disease: developmental and epileptic encephalopathy 42A
Species: Rattus norvegicus
Database: Alliance of Genome Resources disease annotations
Description: A developmental and epileptic encephalopathy characterized by onset of seizures in the first hours or days of life and global developmental delay with severely impaired intellectual development that has material basis in heterozygous mutation in the CACNA1A gene on chromosome 19p13.
Identifier: DOID:0080454
Synonyms: CACNA1A-related complex neurodevelopmental disorder; DEE42; DEE42A; developmental and epileptic encephalopathy 42; early infantile epileptic encephalopathy 42; early infantile epileptic encephalopathy 42A
Parent terms: is a early infantile epileptic encephalopathy; is a autosomal dominant disease; is a developmental and epileptic encephalopathy
Evidence codes: IEA electronic annotation

Associated genes (1):
- Cacna1a (calcium voltage-gated channel subunit alpha1 A): implicated via orthology, IEA based on CACNA1A (Hsa)
